# zonula adherens

Organism: Rattus norvegicus
Source: Gene Ontology annotations
Aspect: cellular component
Evidence codes: IDA direct assay; IEA electronic annotation; ISO sequence orthology; ISS sequence or structural similarity

A cell-cell adherens junction which forms a continuous belt near the apex of epithelial cells.

Genes annotated directly (7):
- Vcl (vinculin): located in, ISS
- Camsap3 (calmodulin regulated spectrin-associated protein family, member 3): located in, IEA; ISO
- Nectin2 (nectin cell adhesion molecule 2): located in, ISO
- Plekha7 (pleckstrin homology domain containing A7): located in, ISO
- Ctnnd1 (catenin delta 1): located in, IDA PMID:11052263
- Kifc3 (kinesin family member C3): located in, IEA; ISO
- Ctnna1 (catenin alpha 1): located in, IEA; ISO

Identifier: GO:0005915
Synonyms: adhesion belt; belt desmosome; intermediate junction; zonula adhaerens
Parent terms: is a adherens junction; part of apical junction complex
